# 5'-3' DNA exonuclease activity

Organism: Schizosaccharomyces pombe
Source: Gene Ontology annotations
Aspect: molecular function
Evidence codes: IBA biological aspect of ancestor; IDA direct assay; IEA electronic annotation; ISO sequence orthology

Catalysis of the sequential cleavage of mononucleotides from a free 5' terminus of a DNA molecule.

Genes annotated directly (4):
- exo1 (exonuclease I Exo1): enables, IEA; IBA
- pso2 (DNA 5' exonuclease): enables, IBA
- rad2 (FEN-1 endonuclease Rad2): enables, IDA (part of UV-damage excision repair) PMID:10704216
- SPOM_SPAC12G12.16C (XP-G family Fen1-like nuclease): enables, ISO

Further genes annotated to more specific terms (1):
exo5

Identifier: GO:0035312
Synonyms: 5'-3' exodeoxyribonuclease activity
Parent terms: is a 5'-3' exonuclease activity; is a DNA exonuclease activity, producing 5'-phosphomonoesters
Child terms with annotated genes: single-stranded DNA 5'-3' DNA exonuclease activity (2); double-stranded DNA 5'-3' DNA exonuclease activity (2)
